hypotrichosis 13
Homo sapiens, Rat Genome Database disease ontology annotations

A hypotrichosis that has material basis in a autosomal dominant mutation of the KRT71 gene on chromosome 12q13.13.

Identifier: DOID:0110710
Synonyms: HYPT13
Parent terms: is a autosomal dominant disease; is a hypotrichosis
Evidence codes: IAGP association of genotype and phenotype; ISS sequence or structural similarity

Genes annotated directly (1):
- KRT71 (keratin 71): IAGP from ClinVar; IAGP from OMIM; IAGP from ClinVar PMID:25741868; 2 more
